amyotrophic lateral sclerosis type 1
Xenopus tropicalis, Alliance of Genome Resources disease annotations

An amyotrophic lateral sclerosis that has material basis in mutation in the SOD1 gene on chromosome 21. The most common type of familial ALS.

Identifier: DOID:0060193
Synonyms: ALS1; amyotrophic lateral sclerosis 1; FALS
Parent terms: is a autosomal dominant disease; is a autosomal recessive disease; is a amyotrophic lateral sclerosis
Evidence codes: IEA electronic annotation

Associated genes (9):
- vegfb (vascular endothelial growth factor B): implicated via orthology, IEA based on Vegfa (Mmu)
- sod2 (superoxide dismutase 2): implicated via orthology, IEA based on Sod2 (Mmu)
- vegfa (vascular endothelial growth factor A): implicated via orthology, IEA based on Vegfa (Mmu)
- vps54 (VPS54 GARP complex subunit): implicated via orthology, IEA based on Vps54 (Mmu)
- dctn1 (dynactin subunit 1): implicated via orthology, IEA based on DCTN1 (Hsa)
- nefh (neurofilament heavy chain): implicated via orthology, IEA based on NEFH (Hsa)
- prph (peripherin): implicated via orthology, IEA based on PRPH (Hsa)
- sod1 (superoxide dismutase 1): implicated via orthology, IEA based on SOD1 (Hsa), Sod1 (Dme), Sod1 (Mmu)
- sncg (synuclein gamma): implicated via orthology, IEA based on Sncg (Mmu)
